Organism: Mus musculus (genes given as human orthologs)
Source: Harmonizome dataset MPO Gene-Phenotype Associations
Set type: phenotype
Association: gene-phenotype associations from phenotyping studies of knockout mice
Measurement: association by various assays depending on phenotype

Genes (128):
- ACP5 (acid phosphatase 5, tartrate resistant)
- ALPL (alkaline phosphatase, biomineralization associated)
- ARSB (arylsulfatase B)
- ATF2 (activating transcription factor 2)
- BPNT2 (3'(2'), 5'-bisphosphate nucleotidase 2)
- CASR (calcium sensing receptor)
- CAV1 (caveolin 1)
- CCN2 (cellular communication network factor 2)
- CDKN1C (cyclin dependent kinase inhibitor 1C)
- CHAD (chondroadherin)
- CHST11 (carbohydrate sulfotransferase 11)
- CHSY1 (chondroitin sulfate synthase 1)
- CLEC2D (C-type lectin domain family 2 member D)
- COL10A1 (collagen type X alpha 1 chain)
- COL11A1 (collagen type XI alpha 1 chain)
- COL11A2 (collagen type XI alpha 2 chain)
- COL27A1 (collagen type XXVII alpha 1 chain)
- COL2A1 (collagen type II alpha 1 chain)
- COMP (cartilage oligomeric matrix protein)
- CREB3L2 (cAMP responsive element binding protein 3 like 2)
- CRTAP (cartilage associated protein)
- CSF1 (colony stimulating factor 1)
- CSF1R (colony stimulating factor 1 receptor)
- CSGALNACT1 (chondroitin sulfate N-acetylgalactosaminyltransferase 1)
- CTSK (cathepsin K)
- CTSV (cathepsin V)
- CYP27B1 (cytochrome P450 family 27 subfamily B member 1)
- DMP1 (dentin matrix acidic phosphoprotein 1)
- DUSP6 (dual specificity phosphatase 6)
- DYM (dymeclin)
- EBF1 (EBF transcription factor 1)
- EBF2 (EBF transcription factor 2)
- EGR2 (early growth response 2)
- ESR1 (estrogen receptor 1)
- ESR2 (estrogen receptor 2)
- EVC (EvC ciliary complex subunit 1)
- EVC2 (EvC ciliary complex subunit 2)
- EXT1 (exostosin glycosyltransferase 1)
- FGF18 (fibroblast growth factor 18)
- FGF21 (fibroblast growth factor 21)
- FGF23 (fibroblast growth factor 23)
- FGFR2 (fibroblast growth factor receptor 2)
- FGFR3 (fibroblast growth factor receptor 3)
- FGFRL1 (fibroblast growth factor receptor like 1)
- FOS (Fos proto-oncogene, AP-1 transcription factor subunit)
- FOSL2 (FOS like 2, AP-1 transcription factor subunit)
- G6PC1 (glucose-6-phosphatase catalytic subunit 1)
- GALNS (galactosamine (N-acetyl)-6-sulfatase)
- GDF5 (growth differentiation factor 5)
- GGT1 (gamma-glutamyltransferase 1)
- GHR (growth hormone receptor)
- GLG1 (golgi glycoprotein 1)
- GSN (gelsolin)
- GSX1 (GS homeobox 1)
- HAPLN1 (hyaluronan and proteoglycan link protein 1)
- HDAC4 (histone deacetylase 4)
- HSPG2 (heparan sulfate proteoglycan 2)
- IDUA (alpha-L-iduronidase)
- IFT80 (intraflagellar transport 80)
- IGF1 (insulin like growth factor 1)
- IHH (Indian hedgehog signaling molecule)
- IRS1 (insulin receptor substrate 1)
- ITGA10 (integrin subunit alpha 10)
- KAT6B (lysine acetyltransferase 6B)
- KIF3A (kinesin family member 3A)
- LBR (lamin B receptor)
- LEP (leptin)
- LGALS3 (galectin 3)
- LTBP3 (latent transforming growth factor beta binding protein 3)
- MATN1 (matrilin 1)
- MATN3 (matrilin 3)
- MEX3C (mex-3 RNA binding family member C)
- MGP (matrix Gla protein)
- MIR140 (microRNA 140)
- MITF (melanocyte inducing transcription factor)
- MMP13 (matrix metallopeptidase 13)
- MMP14 (matrix metallopeptidase 14)
- MMP9 (matrix metallopeptidase 9)
- MSX2 (msh homeobox 2)
- NCDN (neurochondrin)
- NFIX (nuclear factor I X)
- NLRP3 (NLR family pyrin domain containing 3)
- NOS3 (nitric oxide synthase 3)
- NPPC (natriuretic peptide C)
- NPR2 (natriuretic peptide receptor 2)
- NPR3 (natriuretic peptide receptor 3)
- OPA3 (outer mitochondrial membrane lipid metabolism regulator OPA3)
- PAPSS2 (3'-phosphoadenosine 5'-phosphosulfate synthase 2)
- PHEX (phosphate regulating endopeptidase X-linked)
- PITX1 (paired like homeodomain 1)
- PKD1 (polycystin 1, transient receptor potential channel interacting)
- PKDCC (protein kinase domain containing, cytoplasmic)
- PRG4 (proteoglycan 4)
- PRKCD (protein kinase C delta)
- PRKG2 (protein kinase cGMP-dependent 2)
- PRRX1 (paired related homeobox 1)
- PTH (parathyroid hormone)
- PTH1R (parathyroid hormone 1 receptor)
- PTHLH (parathyroid hormone like hormone)
- PTPN2 (protein tyrosine phosphatase non-receptor type 2)
- RGS10 (regulator of G protein signaling 10)
- ROR2 (ROR family WNT receptor 2)
- RUNX2 (RUNX family transcription factor 2)
- SIK3 (SIK family kinase 3)
- SLC26A2 (solute carrier family 26 member 2)
- SLC35D1 (solute carrier family 35 member D1)
- SLC37A4 (solute carrier family 37 member 4)
- SLC39A13 (solute carrier family 39 member 13)
- SLC4A4 (solute carrier family 4 member 4)
- SMAD3 (SMAD family member 3)
- SMARCAL1 (SNF2 related chromatin remodeling annealing helicase 1)
- SMPD3 (sphingomyelin phosphodiesterase 3)
- SNAP25 (synaptosome associated protein 25)
- SOX9 (SRY-box transcription factor 9)
- SPRED2 (sprouty related EVH1 domain containing 2)
- SRC (SRC proto-oncogene, non-receptor tyrosine kinase)
- TCIRG1 (T cell immune regulator 1, ATPase H+ transporting V0 subunit a3)
- THRA (thyroid hormone receptor alpha)
- THRB (thyroid hormone receptor beta)
- TM7SF2 (transmembrane 7 superfamily member 2)
- TNFRSF11A (TNF receptor superfamily member 11a)
- TNFRSF11B (TNF receptor superfamily member 11b)
- TNFSF11 (TNF superfamily member 11)
- TNNT3 (troponin T3, fast skeletal type)
- TNS3 (tensin 3)
- TWSG1 (twisted gastrulation BMP signaling modulator 1)
- VDR (vitamin D receptor)
- XYLT1 (xylosyltransferase 1)

Gene set: abnormal long bone epiphyseal plate morphology
any structural anomaly of the cartilaginous center of ossification located at one or both ends of bones between the epiphysis (end) and the diaphysis (shaft) of long bones; longitudinal growth of the bone occurs at the plate during development in children and juveniles (Mammalian Phenotype Ontology, MP_0003055)
Link: http://www.informatics.jax.org/searches/Phat.cgi?id=MP:0003055
